Organism: Homo sapiens
Source: DSigDB
Evidence: ChEMBL activity

Targets (2):
- SSTR1 (somatostatin receptor 1)
- SSTR2 (somatostatin receptor 2)

Compound: SRIF-28
